Organism: Candidozyma auris
Source: Gene Ontology annotations
Aspect: biological process
Evidence codes: IEA electronic annotation

Genes annotated directly: acts upstream of or within, IEA (9):
CJI97_002730, CJI97_005543, CJI97_005207, CJI97_001274, B9J08_003724, CJI97_004280, B9J08_001330, CJI97_003798, CJI97_000496

Further genes annotated to more specific terms (5):
B9J08_003791 B9J08_004299 B9J08_005123 B9J08_005225 CJI97_004361

GO term: folic acid-containing compound biosynthetic process
The chemical reactions and pathways resulting in the formation of folic acid and its derivatives.
Identifier: GO:0009396
Synonyms: folate and derivative biosynthesis; folate and derivative biosynthetic process; folate-containing compound biosynthesis; folate-containing compound biosynthetic process; folic acid and derivative biosynthesis; folic acid and derivative biosynthetic process
Parent terms: is a folic acid-containing compound metabolic process; is a modified amino acid biosynthetic process; is a pteridine-containing compound biosynthetic process
Child terms with annotated genes: tetrahydrofolate biosynthetic process (5)
